Organism: Homo sapiens
Source: Harmonizome dataset TargetScan Predicted Conserved microRNA Targets
Set type: microRNA
Association: target gene-microRNA associations predicted using conserved miRNA seed sequences
Measurement: association by computational motif search

Genes (260):
VPS37A, LRP11, NRG3, PABPN1, RUNDC3A, DERL2, ZNF618, CDH11, BCL2L2-PABPN1, ELMO1, SMAP2, SETD3, DNAJC5G, APOLD1, OPRK1, LRIF1, ARL11, LPAR3, GMEB2, RNF216, PDZD11, RETREG3, SPEM1, KCNQ5, TSEN2,
CYRIA, UBE3D, TAGLN3, SSH1, BRPF3, TSEN54, SFMBT1, KIF3B, IGLON5, PHKA1, IGFBP5, SPIRE1, C22orf46P, TBL2, GRAP, FOXE1, FBXL16, LPAR1, PRMT5, RXFP3, AGAP1, EFTUD2, TEAD3, TCEANC2, PHF8,
DET1, PRELID2, CHD3, CHP1, UBXN10, PDSS2, SLC6A2, SMG7, PLPPR5, RAB3B, S100A14, C15orf62, MGRN1, SELE, ZC3H10, USF2, GFOD2, SPEG, SLC39A14, ZSCAN20, TMEM268, AMER1, TASL, ZNF516, HK2,
DTX3L, RRN3, P2RY2, C20orf202, ZC3HAV1L, AIF1L, NR2F2, ARL3, ZSWIM6, PLEKHG7, UBE3A, RAD50, PUS10, RHOBTB2, GDA, POU3F1, NAA50, IMPDH1, RAB11FIP4, DENND11, SLC2A3, SDK1, APOA5, CLIC2, A4GALT,
YES1, ELP3, EWSR1, SH2D1B, BCL6, GLIS2, ABR, SHISA9, SLC38A4, PDS5A, SLC25A30, PPP2R2A, AARD, DENR, HNRNPA2B1, HOXC4, TSPAN9, A4GNT, ADAR, PATJ, LINC01565, RXRA, KMT2D, PNPO, NCBP3,
PRRX1, ARL5A, GLP1R, FBXO32, KRT77, ESR1, LARP1, ELAPOR1, KPNB1, AMIGO1, RREB1, ASCL4, ARID2, FNIP2, MAP2K4, GABBR2, PDE3B, TRIM66, USP4, HNRNPA1, FGF1, GRIN2B, WIPI2, SYS1, ZNF322,
AFF1, RASD2, GPATCH8, TMTC2, PIP4K2C, RAB8A, STAG2, SNTA1, ANHX, CANX, IQSEC2, FOSB, TENM4, LIMCH1, POU2F2, ARF3, UBE2W, LASP1, MAPK1, CSMD2, SPRY3, NEUROD2, USP20, SFN, CFAP92,
GPC2, SPEF1, TEAD1, HYCC2, NDST1, CCER1, ELFN2, DICER1, IGF1, TUB, IGF2, UBP1, INS-IGF2, TMEM221, SYNPO2, ZNF76, CD4, ARHGEF12, TLN2, UPF1, KCNN3, FAM131B, EIF4E3, AFF3, MTF1,
ERMAP, UBALD1, PFDN1, IP6K2, GPC6, FAF2, PTPN3, PAIP2B, RAVER1, CCR5, MARK4, SEC61A1, ARRB1, CILK1, FAM168B, ATG14, PLA2G5, EIF4EBP2, TMEM242, SHOX2, CMKLR1, AADACL3, SETD7, ZYG11B, KLHL3,
LCOR, DLL4, CD2BP2, PSME3IP1, AQP4, CEP63, DHDDS, PI15, GFAP, AAK1, PTPRT, SLC31A1, LRRC10B, PLEKHA6, DCC, GLDN, RAB6B, CAVIN1, BTRC, CHD5, DNAJC18, MLEC, PLXNA1, ITPRIPL2, ZDHHC9,
TET3, E2F2, KCNA1, UNC13A, HIF1AN, ADCY1, ARHGAP26, NFAM1, MTHFR, EFR3B

Set: hsa-miR-3183
Link: http://www.targetscan.org/cgi-bin/targetscan/vert_70/targetscan.cgi?mirg=hsa-miR-3183
